Esr1 (estrogen receptor 1 (alpha))
Mus musculus, TransmiR v3, literature

Repressed microRNAs (1):
- mmu-mir-375: PMID 20978187
